Transcription factor: OVOL2 (ovo like zinc finger 2)
Species: Homo sapiens
Database: ChEA3 tissue library, brain
Content: genes co-expressed with the factor in samples of this tissue

Co-expressed genes (300):
RP11-735A19.3 RP11-1037D22.1 HMGB1P23 CDK5RAP3 BCO1 RPA2P2 PHKG2 SNRNP200 TUBG2 OR56A1 SLC25A1P5 BCAP31 JOSD2 OR52E5 SBK2 HNRNPMP2 CTRB1 ALOX12P1 RP11-69M1.1 RP11-674E16.1 TECR RP5-905H7.10 CLDN7 NRF1 SPINT1
KRT19 HMGN1P7 OR56A4 CATSPERE ACTN3 HSPE1P25 NAB2 CDCA4P4 GJA5 MFSD6L RP11-579D7.8 CTD-2381F24.1 OR13K1P RBBP8NL ANO9 GABRP EPCAM CTD-3035D6.1 PKP3 KDF1 DSP CDH1 ESRP1 ATP4A RP11-645C24.4
RP1-321E8.5 MPND MYCLP2 TNRC18P3 KRT18 RP11-712B9.5 PRSS22 KRT8 RBPJP7 AFAP1L2 ST14 ANKS3 CT47A11 PFKFB4 CTB-179I1.1 CLDN6 VGLL1 TJP3 MTCO3P11 MYADML2 GRHL2 RPL23AP86 VTCN1 PPL RPL7P32
KCNJ13 CASP3P1 RPSAP38 CDH3 TSPAN1 PRSS8 WNT6 EPS8L2 GLULP3 LYPD6B MTND2P24 AC009133.22 HMGA1P7 PRDX2P3 RP11-22N12.2 RPL31P52 DHRS7C F11R TBC1D10C RHOXF1P1 PRR15L LAMB2 HAND1 KRT18P51 RAB25
TINAGL1 SEMA4B TRADD RP4-581F12.1 FEN1P1 BNC1 ITGB6 BX842568.1 RP11-886H22.1 ANXA3 CRYGN BCAM RHOXF1P3 SERINC5 LAD1 KANK4 NOS2 AC011513.3 RPS12P24 RPA1 RPL7P55 SPINT2 RP11-49P4.7 SLC2A3 RP11-2C24.5
RP11-30P21.2 KRT18P28 SUPT4H1P2 SACK1H ARAP1 CTAGE8 OVOL1 GATA3 CYP2C8 KRT19P1 NBEAL2 ADAMTSL4 AP1M2 FPR3 LSR SNRPCP10 AC021876.4 GRB7 SP6 PRR15 CDC42BPG PERP SLC25A5P9 ALDH3B2 RP11-568J23.7
KRT78 DSG2 AACS WASF4P FAAP100 TACSTD2 ARHGEF5 CTB-60B18.23 ARHGEF39 STXBP2 CDC50B KRT18P58 RP11-366M4.17 SLC17A5 GPER1 LCN2 IRF6 RP11-631M21.7 PGM5 PHF1 CLDN4 KRT7 DMKN SLC7A5 COQ10BP2
ELF3 CTD-3222D19.2 STX11 BCL6B NGF TPM1 NRIP3 CYP19A1 PABPC1L RP3-407E4.4 RP11-495P10.4 SEPHS1P6 VIT CTD-3233P19.7 PTPRF IGF2 PAK6 MAPK4 MYL7 CDA PIGO RPS26P34 MMP28 MSLN GDF6
AC104532.2 LBHD1 RP11-746P2.3 HACL2 SACK1B HAPLN1 RHOD UNC5D SH3TC1 SVEP1 MEN1 GPR160 UBE2L6 GPAA1 PKP2 LY6E MYO1D EPAS1 GOLT1A IGHV1OR15-6 ARHGEF34P IKBKGP1 HSPG2 ZSCAN29 RP11-362B23.1
JUP AZGP1 NMRAL1 MFSD2A CGN RP11-87O11.1 RP11-599B13.6 ITGA9 CST6 S100A11 WFDC2 CTSV PGLYRP4 CINP CAPN1 FREM2 AC007325.2 TBX3 CLDN3 RP11-119H12.3 EHF C16orf89 BTC NLRP7 FLNB
INSL4 VOPP1 CAMKV NPBWR1 RP11-115A15.2 GPA33 CABLES2 SSH3 RNF26 CLEC18C LRRC32 CLN6 FXYD4 NDUFA13 PHETA2 LAMA5 GLRXP3 CD69 ITIH4 UBE2U CGB7 FTOP1 IFNW1 ISYNA1 RP11-273P3.1
CTAGE4 RP11-761N21.2 DSC2 OSBPL9P3 SYT14P1 ENPEP AQP5 ITLN1 TUBA3GP C1QL2 LRATD2 DUX4L32 GS1-531I17.2 RP11-34P13.15 CYBA TMEM54 RHOXF1P2 AQP12A F12 RP11-31K23.1 RP4-654H19.2 OBP2B COL17A1 ZBED2 SPINK4
